# resistance to chemicals: normal (sodium dihydrogen arsenate)

Organism: Saccharomyces cerevisiae S288C
Source: Saccharomyces Genome Database phenotype annotations

Genes whose perturbation gives this phenotype (3):
- YAP1 (DNA-binding transcription factor YAP1): null, classical genetics, similar results in S288C background PMID:14978214
- ARR1 (Arr1p): overexpression, classical genetics PMID:9234670
- ARR3 (Arr3p): overexpression, classical genetics PMID:9234670

Parent terms: is a resistance to chemicals: normal
